# CORTISTATIN A

Organism: Homo sapiens
Source: DGIdb

Targets (4):
- ROCK2 (Rho associated coiled-coil containing protein kinase 2): inhibitor; GuideToPharmacology
- CDK19 (cyclin dependent kinase 19): inhibitor; GuideToPharmacology
- ROCK1 (Rho associated coiled-coil containing protein kinase 1): inhibitor; GuideToPharmacology
- CDK8 (cyclin dependent kinase 8): inhibitor; GuideToPharmacology
